# IDP phosphatase activity

Organism: Canis lupus familiaris
Source: Gene Ontology annotations
Aspect: molecular function
Evidence codes: IEA electronic annotation

Catalysis of the reaction: IDP + H2O = IMP + H+ + phosphate.

Genes annotated directly (3):
- ENTPD6 (ectonucleoside triphosphate diphosphohydrolase 6): enables, IEA
- NUDT16 (nudix hydrolase 16): enables, IEA
- ENTPD5 (ectonucleoside triphosphate diphosphohydrolase 5 (inactive)): enables, IEA

Identifier: GO:1990003
Synonyms: IDPase activity; inosine diphosphatase activity; inosine-diphosphatase activity
Parent terms: is a nucleoside diphosphate phosphatase activity
